# MAGNESIUM CARBONATE

Organism: Homo sapiens
Source: Probes & Drugs

Targets (7):
- GRIN1 (glutamate ionotropic receptor NMDA type subunit 1): blocker
- GRIN2C (glutamate ionotropic receptor NMDA type subunit 2C): blocker
- GRIN3B (glutamate ionotropic receptor NMDA type subunit 3B): blocker
- GRIN2B (glutamate ionotropic receptor NMDA type subunit 2B): blocker
- GRIN2D (glutamate ionotropic receptor NMDA type subunit 2D): blocker
- GRIN3A (glutamate ionotropic receptor NMDA type subunit 3A): blocker
- GRIN2A (glutamate ionotropic receptor NMDA type subunit 2A): blocker
